GO term: histone H3K9me/H3K9me2 demethylase activity
Species: Schizosaccharomyces pombe
Database: Gene Ontology annotations
Description: Catalysis of the removal of a methyl group from a di or a monomethyl-lysine residue at position 9 of the histone H3 protein. This is a dioxygenase reaction that is dependent on Fe(II) and 2-oxoglutarate.
Identifier: GO:0140683
Synonyms: histone H3-di/monomethyl-lysine-9 demethylase activity
Parent terms: is a 2-oxoglutarate-dependent dioxygenase activity; is a histone H3K9 demethylase activity
Aspect: molecular function
Evidence codes: IDA direct assay; IEA electronic annotation

Genes annotated directly (2):
- lsd1 (histone demethylase SWIRM1): enables, IDA PMID:17434129; IDA (part of facultative heterochromatin formation) PMID:17440621; IEA
- lsd2 (histone demethylase SWIRM2): enables, IDA (part of facultative heterochromatin formation) PMID:17440621; IEA

Complexes and other annotated entities (1):
- SWM histone demethylase complex: enables, IDA PMID:17434129
